# Aagenaes syndrome

Organism: Rattus norvegicus
Source: Rat Genome Database disease ontology annotations
Evidence codes: ISO sequence orthology

A syndrome that is characterized by congenital hypoplasia of lymph vessels, which causes lymphedema of the legs and recurrent cholestasis in infancy, and slow progress to hepatic cirrhosis and giant cell hepatitis with fibrosis of the portal tracts.

Genes annotated directly (1):
- Unc45a (unc-45 myosin chaperone A): ISO from ClinVar PMID:25741868

Identifier: DOID:6691
Synonyms: CHLS; cholestasis-edema syndrome, Norwegian type; Cholestasis lymphedema syndrome; LCS; LCS1
Parent terms: is a cholestasis; is a syndrome; is a lymphedema
